microRNA set: nuclear periphery
Species: Mus musculus
Database: miEAA, miRPathDB GO Cellular component mature

microRNAs (4):
- mmu-miR-1932
- mmu-miR-206-3p
- mmu-miR-222-3p
- mmu-miR-450a-5p
